Organism: Homo sapiens
Source: Gene Ontology annotations
Aspect: biological process
Evidence codes: IBA biological aspect of ancestor; IDA direct assay; IEA electronic annotation; IMP mutant phenotype; ISS sequence or structural similarity

Genes annotated directly (7):
- CFH (complement factor H): acts upstream of or within, IDA PMID:19299737
- CNTNAP1 (contactin associated protein 1): involved in, IMP PMID:28374019
- GPM6B (glycoprotein M6B): involved in, IBA
- HES5 (hes family bHLH transcription factor 5): involved in, ISS
- MAG (myelin associated glycoprotein): involved in, IEA
- MYRF (myelin regulatory factor): involved in, ISS
- PLP1 (proteolipid protein 1): involved in, IBA

Genes annotated directly: involved in, ISS; IEA (4):
B4GALT5 B4GALT6 CADM4 SOX10

Further genes annotated to more specific terms (8):
- FA2H (fatty acid 2-hydroxylase)
- ABCA2 (ATP binding cassette subfamily A member 2)
- PTEN (phosphatase and tensin homolog)
- MIR26A1 (microRNA 26a-1)
- TENM4 (teneurin transmembrane protein 4)
- CLU (clusterin)
- MIOS (meiosis regulator for oocyte development)
- CNTN1 (contactin 1)

GO term: central nervous system myelination
The process in which neuronal axons and dendrites become coated with a segmented lipid-rich sheath (myelin) to enable faster and more energetically efficient conduction of electrical impulses. The sheath is formed by the cell membranes of oligodendrocytes in the central nervous system. Adjacent myelin segments are separated by a non-myelinated stretch of axon called a node of Ranvier.
Identifier: GO:0022010
Synonyms: myelination in central nervous system
Parent terms: is a axon ensheathment in central nervous system; is a myelination; part of oligodendrocyte development
Child terms with annotated genes: central nervous system myelin maintenance (5); central nervous system myelin formation (5)
